# interleukin-10-mediated signaling pathway

Organism: Sus scrofa
Source: Gene Ontology annotations
Aspect: biological process
Evidence codes: IBA biological aspect of ancestor; IEA electronic annotation

The series of molecular signals initiated by interleukin-10 binding to its receptor on the surface of a target cell, and ending with the regulation of a downstream cellular process, e.g. transcription.

Genes annotated directly (1):
- IL10 (interleukin 10): involved in, IBA; IEA

Genes annotated directly: involved in, IEA (4):
IL10RA, IL10RB, JAK1, TYK2

Identifier: GO:0140105
Synonyms: IL-10-mediated signaling pathway; interleukin-10-mediated signalling pathway
Parent terms: is a cytokine-mediated signaling pathway
